RBAK-RBAKDN (Homo sapiens): relations recorded in curated interaction databases

RBAK-RBAKDN interacts with TRIM25 (BioGRID) [PMID 29117863].